Organism: Homo sapiens
Source: DSigDB
Evidence: PubChem bioassay activity

Targets (1):
- ALDH1A1 (aldehyde dehydrogenase 1 family member A1): Potency 25.1189 uM

Compound: 2-Nitroanisole
